positive regulation of mitochondrial translation
Macaca mulatta, Gene Ontology annotations

Any process that activates or increases the frequency, rate or extent of the chemical reactions and pathways resulting in the formation of proteins by the translation of mRNA in a mitochondrion.

Identifier: GO:0070131
Synonyms: positive regulation of mitochondrial protein anabolism; positive regulation of mitochondrial protein biosynthesis; positive regulation of mitochondrial protein formation; positive regulation of mitochondrial protein synthesis
Parent terms: is a positive regulation of translation; is a regulation of mitochondrial translation
Regulates: positively regulates mitochondrial translation
Aspect: biological process
Evidence codes: IBA biological aspect of ancestor; IEA electronic annotation

Genes annotated directly (3):
- RMND1 (required for meiotic nuclear division 1 homolog): involved in, IBA; IEA
- TACO1 (translational activator of cytochrome c oxidase I): involved in, IBA; IEA
- TRUB2 (TruB pseudouridine synthase family member 2): involved in, IBA; IEA

Genes annotated directly: involved in, IEA (8):
- DDX3X (DEAD-box helicase 3 X-linked)
- FASTKD3 (FAST kinase domains 3)
- MPV17L2 (MPV17 mitochondrial inner membrane protein like 2)
- NFAT5 (nuclear factor of activated T cells 5)
- RPUSD3 (RNA pseudouridine synthase D3)
- RPUSD4 (RNA pseudouridine synthase D4)
- SLC6A6 (solute carrier family 6 member 6)
- UQCC2 (ubiquinol-cytochrome c reductase complex assembly factor 2)
